PMC3075710 F3
Homo sapiens, Enrichr library PFOCR Pathways 2023

Study: PMC3075710
Set type: genes read from a pathway figure of a published paper
Resource: https://pfocr.wikipathways.org/

Genes (9):
- ACSL4 (acyl-CoA synthetase long chain family member 4)
- ACSL5 (acyl-CoA synthetase long chain family member 5)
- C2 (complement C2)
- C6 (complement C6)
- CERS2 (ceramide synthase 2)
- FABP4 (fatty acid binding protein 4)
- FABP5 (fatty acid binding protein 5)
- PCNA (proliferating cell nuclear antigen)
- TG (thyroglobulin)
